Pathway: Arf6 downstream pathway
Species: Mus musculus
Database: NCI-Nature Pathway Interaction Database, Enrichment Map gene sets
Note: members projected from human orthologs

Genes (15):
Arf1 Arf6 Kalrn Mapk1 Mapk3 Nme1 Pip5k1a Plaur Pld1 Pld2 Rab11a Rab11fip3 Rac1 Rhoa Tiam1
